# vagus nerve morphogenesis (GO:0021644)

Organism: Homo sapiens
Source: miEAA, GO Annotations indirect mature

microRNAs (3):
- hsa-miR-1180-3p
- hsa-miR-484
- hsa-miR-744-5p
